GO term: isotype switching
Species: Mus musculus
Database: Gene Ontology annotations
Description: The switching of activated B cells from IgM biosynthesis to biosynthesis of other isotypes of immunoglobulin, accomplished through a recombination process involving an intrachromosomal deletion involving switch regions that reside 5' of each constant region gene segment in the immunoglobulin heavy chain locus.
Identifier: GO:0045190
Synonyms: class switch recombination; class switching; isotype switch recombination
Parent terms: is a somatic recombination of immunoglobulin genes involved in immune response; is a B cell activation involved in immune response
Child terms with annotated genes: isotype switching to IgA isotypes (1); isotype switching to IgG isotypes (1)
Aspect: biological process
Evidence codes: IBA biological aspect of ancestor; IDA direct assay; IGI genetic interaction; IMP mutant phenotype; NAS non-traceable author statement

Genes annotated directly (21):
- Aicda (activation-induced cytidine deaminase): acts upstream of or within, IMP (occurs in mature B cell) PMID:17713479 | involved in, IMP PMID:21518874
- Batf (basic leucine zipper transcription factor, ATF-like): involved in, IMP PMID:20421391; IMP PMID:21572431
- Cd40lg (CD40 ligand): involved in, IDA PMID:7529792
- Ercc1 (excision repair cross-complementing rodent repair deficiency, complementation group 1): acts upstream of or within, IMP (occurs in B cell; occurs in spleen) PMID:15280420
- Exo1 (exonuclease 1): acts upstream of or within, IMP PMID:14716311
- Exosc3 (exosome component 3): involved in, IMP PMID:21255825
- Exosc6 (exosome component 6): involved in, IMP PMID:21255825
- Icosl (icos ligand): involved in, NAS PMID:11343122
- Lig4 (ligase IV, DNA, ATP-dependent): acts upstream of or within, IMP (occurs in mature B cell) PMID:17713479
- Mlh1 (mutL homolog 1): acts upstream of or within, IMP PMID:12743174
- Msh2 (mutS homolog 2): acts upstream of or within, IMP PMID:10430621; IMP PMID:12743174
- Msh6 (mutS homolog 6): acts upstream of or within, IMP (occurs in lymphocyte) PMID:16618598; IGI with Ung PMID:17015724
- Nbn (nibrin): involved in, IDA PMID:15668383
- Nfkbiz (nuclear factor of kappa light polypeptide gene enhancer in B cells inhibitor, zeta): involved in, IMP PMID:25124037; IMP PMID:31182790
- Pcyt1a (phosphate cytidylyltransferase 1, choline, alpha isoform): involved in, IMP PMID:19139091
- Rnf168 (ring finger protein 168): involved in, IMP PMID:20080757
- Rnf8 (ring finger protein 8): involved in, IMP PMID:20080757
- Sanbr (SANT and BTB domain regulator of CSR): involved in, IDA PMID:33831416; IBA
- Swap70 (SWA-70 protein): acts upstream of or within, IDA PMID:9642267
- Ung (uracil DNA glycosylase): acts upstream of or within, IGI with Msh6 PMID:17015724
- Xrcc4 (X-ray repair complementing 4): acts upstream of or within, IMP (occurs in mature B cell) PMID:17713479

Further genes annotated to more specific terms (2):
Ccr6 Hspd1
